protein import into nucleus, translocation (GO:0000060)
Drosophila melanogaster, FlyEnrichr library GO Biological Process GeneRIF Predicted zscore

Set type: genes predicted for the term from their co-expression with genes already linked to it

Genes (18):
- stc (shuttle craft)
- dup (double parked)
- RecQ5 (RecQ5 helicase)
- polybromo (polybromo)
- PolG1 (DNA polymerase gamma subunit 1)
- Arp2 (Actin-related protein 2)
- gwl (greatwall)
- pds5 (precocious dissociation of sisters 5)
- CycD (Cyclin D)
- TppII (Tripeptidyl-peptidase II)
- srl (spargel)
- Girdin (girdin)
- Nap1 (Nucleosome assembly protein 1)
- hop (hopscotch)
- elg1 (enhanced level of genomic instability 1)
- rig (rigor mortis)
- snama (something that sticks like glue)
- Marcal1 (Marcal1)
